# pkd1

Organism: Homo sapiens
Source: Harmonizome dataset GeneRIF Biological Term Annotations
Set type: biological term
Association: gene-biological term associations from literature-supported statements describing functions of genes
Measurement: association by literature curation

polycystic kidney disease 1 (autosomal dominant). This gene encodes a member of the polycystin protein family. The encoded glycoprotein contains a large N-terminal extracellular region, multiple transmembrane domains and a cytoplasmic C-tail. It is an integral membrane protein that functions as a regulator of calcium permeable cation channels and intracellular calcium homoeostasis. It is also involved in cell-cell/matrix interactions and may modulate G-protein-coupled signal-transduction pathways. It plays a role in renal tubular development, and mutations in this gene cause autosomal dominant polycystic kidney disease type 1 (ADPKD1). ADPKD1 is characterized by the growth of fluid-filled cysts that replace normal renal tissue and result in end-stage renal failure. Splice variants encoding different isoforms have been noted for this gene. Also, six pseudogenes, closely linked in a known duplicated region on chromosome 16p, have been described. [provided by RefSeq, Oct 2008] (NCBI Entrez Gene Database, 5310)

Genes (40):
- KRT10 (keratin 10)
- NTS (neurotensin)
- F2RL1 (F2R like trypsin receptor 1)
- SNAI1 (snail family transcriptional repressor 1)
- HSPB1 (heat shock protein family B (small) member 1)
- VEGFA (vascular endothelial growth factor A)
- ID2 (inhibitor of DNA binding 2)
- CDH1 (cadherin 1)
- MMP9 (matrix metallopeptidase 9)
- PKD1 (polycystin 1, transient receptor potential channel interacting)
- NFKB1 (nuclear factor kappa B subunit 1)
- IVL (involucrin)
- PDK1 (pyruvate dehydrogenase kinase 1)
- NHERF1 (NHERF family PDZ scaffold protein 1)
- BIRC5 (baculoviral IAP repeat containing 5)
- DKK3 (dickkopf Wnt signaling pathway inhibitor 3)
- PRKD1 (protein kinase D1)
- SP1 (Sp1 transcription factor)
- SPRY2 (sprouty RTK signaling antagonist 2)
- CREB1 (cAMP responsive element binding protein 1)
- PKD2 (polycystin 2, transient receptor potential cation channel)
- HDAC6 (histone deacetylase 6)
- KIDINS220 (kinase D interacting substrate 220)
- F2R (coagulation factor II thrombin receptor)
- TSC2 (TSC complex subunit 2)
- EGFR (epidermal growth factor receptor)
- TP53 (tumor protein p53)
- AR (androgen receptor)
- CTNNB1 (catenin beta 1)
- PRKD2 (protein kinase D2)
- PRKCD (protein kinase C delta)
- ABCC6 (ATP binding cassette subfamily C member 6)
- RHOA (ras homolog family member A)
- VASP (vasodilator stimulated phosphoprotein)
- PDK2 (pyruvate dehydrogenase kinase 2)
- MMP2 (matrix metallopeptidase 2)
- MMP3 (matrix metallopeptidase 3)
- PAK4 (p21 (RAC1) activated kinase 4)
- HDAC7 (histone deacetylase 7)
- MAP3K1 (mitogen-activated protein kinase kinase kinase 1)
